Uveal Neoplasms
Homo sapiens, Harmonizome dataset HuGE Navigator Gene-Phenotype Associations

Set type: phenotype
Association: gene-phenotype associations by automated GWAS curation
Measurement: genetic association by text-mining

Genes (16):
ABCB1 BAP1 BRAF BRCA1 BRCA2 CCR7 CDK4 CDKN2A CDKN2B CXCL12 CXCR4 EIF1AX GNA11 GNAQ SF3B1 TERT
